Transcription factor: FOXS1 (forkhead box S1)
Species: Homo sapiens
Database: ChEA3 tissue library, urinary
Content: genes co-expressed with the factor in samples of this tissue

Co-expressed genes (300):
GABARAP, CWC15, ZNF32, MDP1, NBDY, NTF3, CSPG4P13, RP11-834C11.7, PAIP2, SMIM26, RP11-108M9.5, ZDHHC4, SPAAR, SRA1, HOXA7, PABPC5, MYG1, ABHD16A, RAB3A, PLAC9, CHMP4A, TEN1, LINC02881, RP11-65N13.6, ATE1OSP,
RNASE4, RP11-89K11.1, ORAI3, FAM161B, TZMP1, OVCA2, RPS4XP16, PABPC1P4, C14orf180, ZFP92, NPPA, RP11-756A22.7, VPS11, ANG, GPS2, ATG101, SNAPC5, GPR55, RP11-301M17.1, BBOF1, IGFBP7, CTXN2, GJA5, MED4, SRP54-AS1,
REP15, AC007272.3, NAA60, RP11-195F19.5, CCPG1, RPL23AP65, AC090958.5, CBY1, GBGT1, RNASE3, CHRM1, PGAM2, RP11-643G16.4, RBFOX1, PGBD4P3, SYNJ2BP-COX16, PIGBOS1, RP11-369J21.13, ILK, NUPR2, TRGV3, ST7, CTD-2285G11.1, AC016582.2, OR7E47P,
GLUD1P2, RP11-322E11.6, RP11-134G8.6, SIGLEC22P, MBL1P, TSTD3P, DEFB109D, AC018804.6, PGA5, RP5-937E21.8, CTD-2666L21.1, PFN1P3, RP11-157L3.6, RNASE2, RP11-586K12.13, MIPEPP3, H3P4, LGALS9DP, AC131097.4, RP4-614O4.11, RP11-403I13.9, RFPL1, PPP1R2P1, VXN, RP11-193F5.4,
BMS1P21, XXBAC-BPG181B23.6, OR52V1P, WASHC2FP, POLR1H, RP11-795F19.5, FAM187B2P, RP11-407P15.1, RP11-73B2.6, ACOT6, AC130709.1, RP11-236F9.2, RP11-727A23.1, CCM2L, YTHDF3, RP11-505K9.4, HOXB7, CTD-2313N18.7, FAM238A, RP11-382B18.5, RP11-403P17.5, TRGV1, XX-FW81066F1.2, ANTXRLP1, RP11-84A14.6,
RP11-343C2.9, SUGT1P1, OR5AH1P, EEF1DP2, VMA12, AC213203.1, RP11-119D9.4, CEP164P1, RP11-885B4.2, RP11-123K3.4, PIK3R6, PKD1L3, MBLAC1, OR2A1, RPS10P2, RP5-875O13.6, RAI2, AC004381.8, LMO7DN, RP11-58C22.1, TRIM26BP, NUDT7, CYP4F25P, LIAT1, CYP2G1P,
IDSP1, RP11-50E11.2, RP11-23J9.6, RP11-605P22.1, RP11-402G3.5, ANKRD62P1, TRGV2, AGAP13P, GOLGA8M, RP11-474N8.9, PARP4P3, OR52H2P, RP3-511B24.5, PPP1R2, SMIM10L2B, TRIOBP, RP1-302G2.5, MRPL35P3, RP11-506K19.1, ARL2BP, RP11-81A22.5, ENPP7P1, AC018735.1, RP11-574E24.3, RP11-266K4.1,
RP11-508N22.9, RP11-77K12.5, RP11-106M3.2, RP11-214K3.25, MED28P7, PFN1P8, PFN1P4, SERGEF, ACKR5, PHF24, RP11-903H12.5, RP11-262H14.11, SPTLC1P1, CIBAR1, AK1, BMS1P7, MISFA, RP11-402G3.3, AP002884.2, NRN1L, PTCHD3P1, PFN1P6, RP1-172H20.4, RPS21P4, CCDC196,
RP3-465N24.5, ZNF705A, RP11-529H20.3, PRSS51, LA16C-306E5.2, PINK1, AC023908.1, TEX12, GCSHP3, NINJ2, HCG27, OR6E1P, RP11-23J9.7, FAM86FP, GS1-259H13.13, RPS10P14, AC027682.1, GLUD1P6, HMGN2P27, BMS1P12, C1QTNF9B, OR3A3, CCL27, SPDYE18, LILRA3,
BPI, RP11-111F5.5, AP003419.11, IGKJ2, UBXN8, GJA9, RP13-210D15.4, SMURF2P1, CH17-13I23.3, RP13-512J5.1, KCTD14, CCDC192, RP11-303G3.6, RP11-848G14.2, CR848007.2, RPL23AP51, RP11-213G2.1, PSPC1P1, MTLN, RPS3AP34, UBE2L2, RP11-134E15.1, GPR146, RP11-12A20.11, RP11-100G15.10,
MRPL36, AC144568.4, MRPS31P4, TUBA8, AC005779.2, OR5BK1P, AC055876.1, CTC-295J13.3, ZNF705EP, HMGN2P28, HOXA6, RP11-119J18.1, DEFB109B, PRPF18, TEX21P, FGF10, ENPP7P3, RP11-104G3.2, HLA-J, RP11-727A23.8, RP11-12A20.13, RP11-403F21.4, RAB40AL, OS9, CLDN34,
HMGB1P35, ESRRAP2, RP11-204M4.2, OR51K1P, RP11-343C2.7, MRPL46, IGSF22, RP11-763B22.3, RP13-33H18.1, CCDC175, AC010547.9, ZFP90, RP4-777O23.3, HSFY2, HCG22, MGAM2, RP11-119F19.4, RP11-1223D19.2, AC007389.1, KRT18P12, R3HDM2, AC243587.1, HMGN2P5, RP11-475I24.9, OR2A42
